TG(20:3(5Z,8Z,11Z)/20:4(5Z,8Z,11Z,14Z)/20:5(5Z,8Z,11Z,14Z,17Z))
Homo sapiens, Harmonizome dataset HMDB Metabolites of Enzymes

Link: http://www.hmdb.ca/metabolites/HMDB51225
Set type: metabolite
Association: protein-metabolite associations by manual literature curation
Measurement: association by literature curation

Genes (34):
CES1 CD36 PNPLA3 APOA5 LIPG CPT1B LIPA CPT2 MGLL MOGAT1 DGAT1 LIPE CEL APOB LIPC PNLIP PNLIPRP1 PLB1 MOGAT2 APOA1 APOC3 MOGAT3 DGAT2 LPL APOA4
P4HB APOE PNPLA4 CETP CPT1A LIPF SLC27A1 MTTP PNLIPRP2
